Gene set: modulates
Species: Homo sapiens
Database: Harmonizome dataset GeneRIF Biological Term Annotations
Set type: biological term
Association: gene-biological term associations from literature-supported statements describing functions of genes
Measurement: association by literature curation

Genes (1278):
ABCA1, ABCB1, ABCC2, ABCC4, ABCC5, ABCG2, ABL1, ABO, ABRA, ACE, ACOT8, ACSL4, ACSS2, ACTR2, ACTR3, ADAM9, ADAMTS13, ADCY5, ADCYAP1, ADGRG6, ADIPOQ, ADM, ADORA1, ADORA2A, ADRA2B,
ADRB2, ADRM1, AGR2, AGT, AGTR1, AHI1, AHR, AHSG, AKAP5, AKT1, AKT1S1, ALCAM, ALOX15, ALS2, ALS2CL, AMER1, AMOTL2, ANGPT2, ANGPTL4, ANK2, ANKS1A, ANP32A, ANPEP, ANTXR1, ANXA4,
ANXA5, AOX1, AP3B1, APAF1, APBB2, APC, APEX1, APLP2, APOA1, APOA5, APOBEC3G, APOC3, APOD, APOE, APOH, APP, AQP4, AQP5, AR, ARF1, ARF6, ARHGEF7, ARID3A, ARL6, ARRB1,
ARRB2, ASCL1, ATF3, ATF4, ATG16L1, ATM, ATP1A1, ATP1A2, ATP2B2, ATP2C2, ATR, ATXN1, AURKA, AURKAIP1, AVP, AXIN1, B2M, B4GALT1, BACE1, BACH1, BAD, BAG1, BAG3, BANF1, BBS10,
BCAM, BCL10, BCL2, BCL2L1, BCL6, BDNF, BECN1, BEST1, BGN, BHLHE40, BIRC5, BLM, BMP1, BMP2, BMP4, BMP7, BMPR2, BRAF, BRAP, BRCA1, BRINP1, BRMS1, BSND, BTN3A2, C3,
C5AR1, CA9, CAAP1, CACNA1C, CACNG2, CALD1, CAMK2A, CAMK2B, CAMK4, CAMP, CARD6, CASP10, CASP12, CASP3, CASP8, CASR, CAST, CAV1, CAVIN4, CBL, CCDC88A, CCK, CCL13, CCL2, CCL21,
CCL5, CCN2, CCNB1, CCND1, CCR5, CCR7, CD14, CD151, CD1D, CD274, CD28, CD33, CD34, CD38, CD4, CD40, CD40LG, CD44, CD47, CD69, CD82, CD9, CDH1, CDH11, CDH13,
CDH2, CDH7, CDK1, CDK18, CDK4, CDK5, CDK5R1, CDK6, CDKN1A, CDKN1B, CDKN1C, CDKN2A, CDX2, CEL, CELF3, CENPE, CEP290, CERS5, CETP, CFH, CFLAR, CFTR, CGA, CHRNA2, CHRNA7,
CIDEC, CLASP2, CLCA4, CLCNKA, CLCNKB, CLDN16, CLEC12A, CLIP3, CLNS1A, CLOCK, CLSTN1, CLU, CMIP, CNR1, COL17A1, COL1A2, COL6A2, COMT, COPS2, CORO1A, CREB1, CREBBP, CREG1, CRH, CRHBP,
CRHR1, CRIM1, CRIPTO, CRP, CRTC2, CRYAB, CSF1, CSF2, CSNK1A1, CSNK1G2, CSNK2B, CTNNB1, CTNNBIP1, CTNND1, CTSD, CUL4A, CX3CL1, CX3CR1, CXCL1, CXCL12, CXCL13, CXCL8, CXCR1, CXCR2, CXCR4,
CXCR5, CYBA, CYBRD1, CYCS, CYFIP1, CYP11A1, CYP24A1, CYP27A1, CYP2C8, CYP3A4, CYP46A1, CYTH3, DACT1, DAOA, DAPK1, DAPK3, DBNL, DCBLD2, DCD, DCN, DDB1, DDI2, DDIT3, DDR1, DDX5,
DEFA1, DEFB4A, DELEC1, DEPP1, DES, DET1, DHCR24, DHCR7, DIAPH1, DIO2, DKK1, DLC1, DLG4, DMAP1, DMPK, DNAJA2, DNAJC5, DNM1L, DOCK3, DRD2, DUSP1, DUSP3, DYNLT1, DYRK1B, E2F1,
E2F2, E2F3, E4F1, EAPP, EBAG9, EDN1, EDNRB, EFEMP1, EFHD2, EFNA3, EGF, EGFR, EGLN3, EGR2, EIF2AK2, EIF3J, EIF4EBP2, ELAC2, ELN, ELP3, ENG, ENOX2, ENPP1, ENTPD3, EP300,
EPB41, EPCAM, EPHA4, EPO, EPOR, ERBB2, ERBB3, ERCC2, ERCC6, ERGIC3, ERVW-1, ESR1, ESR2, ESRRA, ESRRG, ETFB, ETFBKMT, ETS1, ETV4, EZH2, EZR, F10, F11R, F12, F13A1,
F2, F2RL1, F3, F7, FAIM, FANCD2, FASTK, FASTKD2, FBLIM1, FBXW7, FEN1, FFAR2, FGF2, FGF23, FGFR1, FGL2, FHL2, FKBP4, FLNA, FLOT2, FLT3, FN1, FOS, FOXE1, FOXN1,
FOXO1, FOXO3, FOXP2, FOXP3, FSCN1, FTO, FUBP1, FURIN, FXYD1, FZD1, FZD2, FZD7, G6PD, GABRB1, GABRB3, GAS6, GAST, GATA1, GATA4, GCG, GCK, GDF15, GDNF, GGA1, GH1,
GHR, GHRL, GJA1, GJA5, GKN1, GLI1, GLIS2, GLP1R, GLUD1, GNA13, GNRH1, GOLPH3, GOPC, GPM6A, GPR183, GPR55, GPSM1, GPX1, GPX4, GRB7, GREB1, GRIA1, GRIA2, GRIA3, GRIA4,
GRIK4, GRIN1, GRIN3A, GRK2, GRM1, GRM5, GRN, GSK3B, GSTM1, GSTO1, GUCY1A1, GUCY1B1, GYPA, H2AZ1, HAL, HAMP, HAUS8, HCRT, HCRTR1, HCRTR2, HDAC1, HDAC2, HDAC3, HDAC6, HDAC8,
HES1, HFE, HGF, HIC1, HIF1A, HIF1AN, HIPK2, HLA-DOA, HLA-DQB1, HLA-DRB1, HLA-E, HLA-G, HMGA1, HMGB1, HMGB3, HMGCR, HMGN5, HMMR, HMOX1, HNF1A, HNRNPA1, HNRNPC, HRG, HSD11B1, HSD17B2,
HSP90AA1, HSP90AB1, HSPA1A, HSPA5, HSPA8, HSPB1, HSPB8, HTR1A, HTR1B, HTR1D, HTR2A, HUWE1, HVCN1, HYOU1, ICAM1, ID1, IDO1, IER3, IFNAR2, IFNB1, IFNG, IFNL1, IFNL3, IGF1, IGF1R,
IGF2, IGFBP2, IGFBP3, IGFBP4, IGFBP5, IGFBP7, IKBKB, IL10, IL11, IL12B, IL13, IL18, IL1A, IL1B, IL1R1, IL1RN, IL2, IL21, IL23R, IL24, IL26, IL32, IL4, IL6, IL6ST,
ILK, ING2, ING3, INHBA, INPP5D, INS, INSM1, INSR, IQGAP1, IRAK1, IRF4, IRF7, IRF8, IRS1, IRS4, ITGA1, ITGA2, ITGA2B, ITGA3, ITGA5, ITGAV, ITGB1, ITGB3, ITGB7, ITPR1,
ITPR2, ITPR3, IVL, JAK2, JDP2, JUN, JUND, KAT5, KCNA5, KCNB1, KCND2, KCND3, KCNE4, KCNE5, KCNIP2, KCNIP3, KCNIP4, KCNK3, KCNQ1, KCNQ4, KDR, KEAP1, KHDRBS1, KIR2DL2, KL,
KLC1, KLF2, KLF4, KLHL1, KMT5A, KPNB1, KRAS, KRT19, KRT23, LATS2, LCN1, LCN2, LDLR, LDLRAD3, LEF1, LEP, LGALS1, LGALS3, LGALS7, LGALS8, LHB, LHCGR, LIG4, LILRA2, LILRB1,
LIMK1, LIMK2, LIPC, LIPG, LMAN1, LMO4, LPA, LPAR4, LPIN1, LPL, LRP1, LRP1B, LRP6, LRRC7, LRRK2, LRWD1, LTBP1, LTBR, LTF, LZTS2, MAFK, MAP2, MAP2K5, MAP3K11, MAP3K2,
MAP3K3, MAP3K5, MAP3K7, MAP4, MAPK1, MAPK14, MAPK3, MAPK7, MAPK8, MAPK8IP1, MAPT, MARCHF5, MATN2, MATR3, MAVS, MBL2, MC2R, MCL1, MCM10, MCM3AP, MCOLN1, MDM2, MDM4, MECOM, MED1,
MEFV, MEOX2, MET, MFSD2A, MIAT, MIR10B, MIR122, MIR124-1, MIR126, MIR127, MIR128-2, MIR1285-1, MIR137, MIR138-2, MIR140, MIR141, MIR145, MIR155, MIR15A, MIR16-1, MIR17HG, MIR181A2, MIR181C, MIR1915, MIR198,
MIR200C, MIR206, MIR20A, MIR21, MIR26A1, MIR27A, MIR29B1, MIR30A, MIR31, MIR320A, MIR34A, MIR378A, MIR490, MIR502, MIR511, MIR885, MIRLET7A1, MIRLET7D, MIRLET7F1, MITF, MMP1, MMP13, MMP14, MMP2, MMP7,
MMP9, MOB4, MPL, MPO, MRTFA, MRTFB, MSH2, MSH6, MSI1, MST1, MST1R, MSTN, MSX2, MT-CO1, MT-CYB, MT-ND4, MT3, MTA1, MTDH, MTHFR, MTNR1B, MTOR, MTRR, MTTP, MUC1,
MUC16, MUC21, MUC4, MUC6, MUL1, MYC, MYCN, MYL2, MYO18A, MYO6, MYOC, MYOD1, NAE1, NANOG, NANOS3, NAP1L1, NCF1, NCK1, NCK2, NCKIPSD, NCOA2, NCOR1, NCOR2, NDC80, NDRG1,
NDRG2, NDUFA13, NECAB2, NF1, NF2, NFAT5, NFE2, NFE2L2, NFKB1, NGB, NGF, NHERF2, NKX2-5, NME1, NONO, NOS1AP, NOS3, NOSTRIN, NOTCH1, NOX4, NPPA, NPPB, NPR1, NPSR1, NPY,
NPY1R, NQO1, NR0B1, NR1D1, NR1D2, NR1H2, NR1H3, NR1H4, NR3C1, NR3C2, NR4A1, NR5A1, NR5A2, NRDC, NRG1, NTSR1, NUB1, NUDT1, NUMB, NUP214, OBSL1, OCLN, OGG1, OPA1, OPRD1,
OPRM1, ORAI1, ORMDL3, OXT, OXTR, P2RX4, P2RX7, P2RY1, P2RY13, PABPC1, PACSIN2, PACSIN3, PADI4, PAEP, PAGE4, PANX1, PARD3, PARG, PARK3, PARK7, PARP1, PARVB, PAWR, PAX3, PAX6,
PAX8, PCBP2, PCSK9, PDCD6, PDCL3, PDGFA, PDGFB, PDGFRB, PDLIM4, PDPK1, PDX1, PDYN, PEA15, PECAM1, PELP1, PF4, PGPEP1, PGR, PGRMC1, PHEX, PHF1, PHF11, PHF13, PHLPP1, PI4K2B,
PIAS1, PIAS3, PIK3CG, PIK3IP1, PIN1, PIP4K2A, PIP5K1C, PKD1, PKD2, PKM, PKN1, PLA2G7, PLAT, PLAU, PLAUR, PLCG1, PLIN1, PLK1, PML, POLR1A, POLR2A, POPDC1, POU2F1, POU5F1, PPARA,
PPARG, PPBP, PPM1D, PPM1F, PPM1G, PPP1CA, PPP1R14B, PPP1R15A, PPP2CA, PPP2R5D, PRDM2, PRDX6, PRKAA1, PRKAA2, PRKACA, PRKCA, PRKCB, PRKCD, PRKCE, PRKCH, PRKCZ, PRKD1, PRKDC, PRKG1, PRKN,
PRKRA, PRL, PRLR, PRMT1, PRMT5, PRNP, PROC, PROK2, PRSS1, PRXL2A, PSEN1, PSEN2, PSMA3, PSME3, PTEN, PTGIR, PTGS2, PTH, PTH1R, PTHLH, PTK2, PTPN1, PTPN11, PTTG1, PTX3,
PXK, PYCARD, PYDC1, RAB24, RAB33B, RAB4A, RAB5A, RAB5C, RAB6A, RAB8A, RABIF, RAC1, RACK1, RAD51, RAD9A, RAF1, RAN, RAP1GAP2, RARA, RASD1, RASGRP1, RASIP1, RASSF1, RB1, RBBP4,
RBMX, RBPJ, RCAN1, RCOR1, RDX, RECK, RECQL5, RELA, RER1, REST, RET, RETN, RGS21, RHBDD1, RHD, RHOA, RHOD, RHOJ, RIGI, RIMS1, RIOK1, RIPK2, RIT2, RNF125, RNF41,
RNLS, ROCK1, ROR1, ROR2, RORA, RPGR, RPS19BP1, RPS6KA1, RPS6KB1, RPTOR, RREB1, RTN1, RUVBL2, S100A1, S100A6, S100A7A, S100B, S100G, S1PR1, SCARB1, SCD, SCN10A, SCN1A, SCN5A, SCN9A,
SCNN1A, SCO2, SDC1, SDC2, SDCBP, SELENBP1, SELL, SELPLG, SERGEF, SERPINB2, SERPINB5, SERPINC1, SERPINE1, SERPINE2, SERPINH1, SERTAD2, SETD2, SF1, SFN, SFRP1, SFTPA1, SFTPD, SGSM3, SGTA, SH3KBP1,
SHH, SHOC2, SIAH1, SIAH2, SIRT1, SIRT2, SIRT4, SIRT7, SIVA1, SKAP1, SKI, SKP2, SLC12A2, SLC12A3, SLC15A1, SLC16A1, SLC16A2, SLC16A4, SLC16A7, SLC19A1, SLC26A5, SLC2A4, SLC30A1, SLC46A1, SLC4A1,
SLC51B, SLC5A1, SLC6A3, SLC6A4, SLIRP, SMAD1, SMAD2, SMAD3, SMAD4, SMAD7, SMARCB1, SMARCD1, SMG5, SNAI1, SNAP25, SNCA, SNCAIP, SNCG, SNW1, SNX33, SNX6, SOCS3, SOD1, SOD2, SORBS2,
SORL1, SORT1, SOST, SOX10, SOX2, SP100, SP3, SPARC, SPATA13, SPHK1, SPI1, SPINT2, SPP1, SPR, SPRR2A, SPRY1, SPRY2, SPRY3, SPRY4, SPTBN1, SPTLC1, SQSTM1, SRC, SREBF2, SRF,
SRI, SRPK1, SRSF1, SRSF6, SRY, SSRP1, SST, SSTR2, SSTR5, ST3GAL5, STARD7, STAT3, STAT5A, STIM1, STING1, STK11, STK4, STOML2, STRN, STUB1, STX2, SULF1, SUMO1, SUV39H1, SVIL,
SYNC, SYTL1, TAC1, TAGLN, TAL1, TANK, TAP1, TAX1BP3, TBX5, TCERG1, TCF7L2, TDG, TDP2, TEK, TERF2IP, TERT, TEX101, TF, TFAM, TFCP2, TFCP2L1, TGFB1, TGFB2, TGFBR1, TGFBR2,
THBD, THOC5, THPO, TIAM1, TICAM1, TIE1, TIGAR, TIMP1, TIMP3, TLN1, TLR2, TLR3, TLR4, TLR5, TLR7, TMBIM4, TMED10, TMEM102, TMEM106B, TMEM204, TMPRSS2, TMPRSS6, TNF, TNFRSF14, TNFRSF6B,
TNFRSF8, TNFSF10, TNFSF11, TNFSF13B, TNK2, TNS4, TOB1, TOLLIP, TOPBP1, TOPORS, TP53, TP53BP2, TP63, TP73, TPH2, TPM1, TPMT, TRAF2, TRAF6, TRIM27, TRIM28, TRIM32, TRIM56, TRIM8, TRIP10,
TRIP12, TRMU, TRPA1, TRPC3, TRPC6, TRPM2, TRPM4, TRPM6, TRPM7, TRPM8, TRPV1, TRPV2, TRPV4, TRPV5, TSC1, TSC2, TSC22D1, TSLP, TSPYL5, TTK, TUT1, TWIST1, TXN, TXN2, TXNIP,
TXNL1, TYMS, U2AF2, UBE2E1, UBE2I, UBE3A, UBP1, UBQLN1, UBXN6, UCHL1, UCP3, UGT2B4, UNG, VASN, VASP, VCAM1, VDAC3, VDR, VEGFA, VGLL4, VHL, VSNL1, VTRNA2-1, VWF, WASF1,
WASL, WNK1, WNK3, WNT1, WNT3A, WNT4, WRN, WT1, WWOX, WWTR1, XIAP, XPA, XPC, XRCC4, XRCC6, YAP1, YBX1, YWHAE, YY1, ZAP70, ZDHHC17, ZFP36, ZFP36L1, ZFYVE16, ZMIZ2,
ZNF521, ZNF76, ZNF804A
